Organism: Homo sapiens
Source: Harmonizome dataset GO Biological Process Annotations 2015
Set type: biological process

Genes (21):
- ADORA1 (adenosine A1 receptor)
- ARG1 (arginase 1)
- AVP (arginine vasopressin)
- AVPR1A (arginine vasopressin receptor 1A)
- CLTRN (collectrin, amino acid transport regulator)
- DPYSL2 (dihydropyrimidinase like 2)
- GRIK1 (glutamate ionotropic receptor kainate type subunit 1)
- GRM7 (glutamate metabotropic receptor 7)
- HRH3 (histamine receptor H3)
- HTR6 (5-hydroxytryptamine receptor 6)
- IL1RN (interleukin 1 receptor antagonist)
- LEP (leptin)
- NPY5R (neuropeptide Y receptor Y5)
- P2RX7 (purinergic receptor P2X 7)
- PER2 (period circadian regulator 2)
- RAB3GAP1 (RAB3 GTPase activating protein catalytic subunit 1)
- SEPTIN2 (septin 2)
- SLC6A1 (solute carrier family 6 member 1)
- SNCA (synuclein alpha)
- TNF (tumor necrosis factor)
- TRH (thyrotropin releasing hormone)

Set: regulation of amino acid transport
Any process that modulates the frequency, rate or extent of the directed movement of amino acids into, out of or within a cell, or between cells, by means of some agent such as a transporter or pore. (Gene Ontology, GO_0051955)
Link: http://amigo.geneontology.org/amigo/term/GO:0051955
